Organism: Homo sapiens
Source: Harmonizome dataset GO Biological Process Annotations 2015
Set type: biological process

Genes (7):
ITPA, DUT, NUDT16, NUDT15, SAMHD1, NUDT1, ADA

Set: deoxyribonucleoside triphosphate catabolic process
The chemical reactions and pathways resulting in the breakdown of a deoxyribonucleoside triphosphate, a compound consisting of a nucleobase linked to a deoxyribose sugar esterified with triphosphate on the sugar. (Gene Ontology, GO_0009204)
Link: http://amigo.geneontology.org/amigo/term/GO:0009204
